# bile acid metabolic process

Organism: Canis lupus familiaris
Source: Gene Ontology annotations
Aspect: biological process
Evidence codes: IBA biological aspect of ancestor; IEA electronic annotation; ISS sequence or structural similarity

The chemical reactions and pathways involving bile acids, a group of steroid carboxylic acids occurring in bile, where they are present as the sodium salts of their amides with glycine or taurine.

Genes annotated directly (4):
- ABCB11 (ATP binding cassette subfamily B member 11): involved in, ISS; IEA
- BAAT (bile acid-CoA:amino acid N-acyltransferase): involved in, IBA
- LOC481634: involved in, IBA
- SLC27A5 (solute carrier family 27 member 5): involved in, IBA; IEA

Genes annotated directly: involved in, IEA (4):
GBA2 CYP7A1 SLC27A2 ACAA1

Further genes annotated to more specific terms (7):
- CYP39A1 (cytochrome P450 family 39 subfamily A member 1)
- HSD17B10 (hydroxysteroid 17-beta dehydrogenase 10)
- LOC119874618 (aldo-keto reductase family 1 member D1)
- CYP7B1 (cytochrome P450 family 7 subfamily B member 1)
- CYP8B1 (cytochrome P450 family 8 subfamily B member 1)
- LOC119874631 (aldo-keto reductase family 1 member D1-like)
- ACOX2 (acyl-CoA oxidase 2)

Identifier: GO:0008206
Synonyms: bile acid metabolism
Parent terms: is a steroid metabolic process; is a monocarboxylic acid metabolic process
Child terms with annotated genes: bile acid conjugation (1); bile acid biosynthetic process (9)
